# ZNF697 (zinc finger protein 697)

Organism: Homo sapiens
Source: ChEA3 tissue library, colon
Content: genes co-expressed with the factor in samples of this tissue

Co-expressed genes (300):
VAT1, NOMO1, SCRN1, FMNL2, MSANTD3, USP13, PGBD1, SLC41A1, MAP4K4, TXNRD1, PLS3, TNFRSF10B, TBC1D16, HS2ST1, WASF1, FJX1, BICD2, PVR, RDX, TNFAIP1, IPO9, SMIM13, STARD3NL, RAI14, GS1-44D20.1,
CAMSAP2, MYH10, ZNF618, PIR, CORO1C, ERCC2, MAP7D3, SPIRE1, STX2, AMOTL2, BICD1, MTHFD1L, GNA12, KIF3C, SAV1, RAB11FIP5, CDK2AP1, LDLRAD3, NXN, FADS1, ANKRD50, FZD6, TBX18, MCFD2, AEN,
RP5-1022E24.6, NDRG4, YWHAG, EPHB4, PDGFB, XRN2, HIP1, EIF3C, CHSY1, PI4K2A, LRRC8A, WWC2, WDCP, PLOD1, CKAP2L, TEAD4, PRKAR1A, UBTD1, HOMER3, ZBTB39, EXTL2, TMEM132A, CACHD1, CHST14, TUBB6,
DYNC1LI1, DNAJC6, TGFBRAP1, CSNK2A2, CDK17, PTPN11, RFC1, GTF3C1, GGN, TEAD2, ATF6, NT5DC2, MSANTD3-TMEFF1, ANXA5, FXR1, TM2D2, DPY19L1, NUAK1, EFTUD2, VCP, CENPI, CAV2, DBN1, COPS8, TMEFF1,
ASAP1, SLC35B4, SLC12A4, BOD1, ALS2, TRIM37, ATP11A, SEC22C, ADAM17, TNPO1, CEP170, CAV1, SEC14L1P1, RP11-57B24.1, SMYD3, RBM12, MAP4, XPO5, LMBR1, ANKRD1, FOXC2, PGD, FAM234B, CKAP5, CHD4,
GLRB, UBAP2L, AP3M2, USP22, NAP1L1, RECQL, IPO7, CAMSAP1, SH3PXD2B, FBXO45, NRCAM, GXYLT1, CDR2L, PITRM1, UBFD1, NONO, MYLK2, GALNT18, YEATS2, B4GALT6, GPR180, CNTNAP3P2, SND1, SELENON, POLR2B,
TENM3, TSPAN5, MASTL, LRP11, ARHGAP23, FUBP3, CALU, TCFL5, KPNA3, MORF4L2, CEP55, ATP13A3, GTF3C4, RC3H2, EXTL3, CRIM1, WASF3, RCBTB1, RP11-73M18.2, HNRNPA1P16, BCOR, CNTNAP1, TUBB, SHCBP1, DIMT1,
GANAB, HABP4, TCAF1P1, AC108463.2, FTH1P15, ELOVL5, BUB1, N4BP3, DDX10, ITGAV, ELK3, TULP3, MTPN, RUMY3, RP1-95L4.4, ABLIM3, QSOX2, MARK4, ETF1, VPS18, MTOR, EEF1A1, COL13A1, IPPK, RYK,
CUL4B, ELAVL1, CCT8, DNM1L, BMAL2, TAF5L, PIP4K2B, DHX9, MSANTD4, CCNJ, TPST1, CSNK2A1, TLCD3A, DYRK3, PIP5K1A, SLC25A32, AJUBA, GMPS, RPL13AP5, PGM2, XRCC5, OSBPL3, LAMC1, EIF2AK4, LARP1,
ESYT1, SLC9B2, RNMT, UBA2, CSE1L, TPX2, FYTTD1, DESI2, MRPL50P2, USP32, MAPK12, ALCAM, RNF4, RPUSD4, HMGA1P1, CELSR1, PLXNA1, AARS1, TSN, KIAA1549, ELP1, TSLIG3A, CBX1, LIMK1, UTP14A,
DIAPH3, DTD1, CTC-360G5.8, PXDN, ACLY, DIPK1B, PTMS, SRGAP2D, ACTG1, GIT1, GRB10, SMIM30, PRPF4, SEPTIN10, PEAR1, SMAD5, TTYH3, CKAP2, KIF4A, KHDRBS1, RP11-1012A1.7, ARL13B, RP11-298A10.1, SMARCD1, LAMP1,
RRP36, MAP3K7, CDC6, PHC1P1, SRP72, PLBD2, KPNB1, PRRG1, RAI1, EIF2S1, KIF14, POPDC3, AGBL5, FOXM1, CCT7, ITGA5, CTNNAL1, THSD1, URB1, HMGXB3, GPR161, ITGB1, ZNF280C, SRPK2, SLC30A3
